HB25 binding targets (part 2 of 3)
Arabidopsis thaliana, Plant Cistrome DAP-seq (O'Malley et al. 2016)

Family: ZFHD
Product: homeobox protein 25
GEO sample: GSM1925741
Assay: DAP-seq on native, methylated leaf genomic DNA
Peaks: 25748
Target rule: peak summit from 1,000 bp upstream to 200 bp downstream of the gene start

Genes with a peak near their start, continued:
AT3G10130, AT3G10185, AT3G10195, AT3G10200, AT3G10290, AT3G10300, AT3G10310, AT3G10320, AT3G10330, AT3G10415, AT3G10530, AT3G10580, AT3G10595, AT3G10610, AT3G10720, AT3G10760, AT3G10770, AT3G10780, AT3G10815, AT3G10820, AT3G10890, AT3G10900, AT3G10910, AT3G10912, AT3G10980,
AT3G10990, AT3G11000, AT3G11100, AT3G11110, AT3G11130, AT3G11150, AT3G11290, AT3G11300, AT3G11310, AT3G11350, AT3G11370, AT3G11385, AT3G11405, AT3G11530, AT3G11591, AT3G11680, AT3G11780, AT3G11800, AT3G11830, AT3G11860, AT3G11870, AT3G11880, AT3G11930, AT3G11950, AT3G11960,
AT3G12000, AT3G12010, AT3G12012, AT3G12020, AT3G12100, AT3G12460, AT3G12510, AT3G12760, AT3G12775, AT3G12830, AT3G12840, AT3G12850, AT3G12870, AT3G12880, AT3G12910, AT3G12915, AT3G12930, AT3G13010, AT3G13040, AT3G13140, AT3G13160, AT3G13226, AT3G13227, AT3G13228, AT3G13310,
AT3G13335, AT3G13340, AT3G13370, AT3G13435, AT3G13480, AT3G13510, AT3G13560, AT3G13580, AT3G13594, AT3G13610, AT3G13650, AT3G13660, AT3G13670, AT3G13690, AT3G13760, AT3G13900, AT3G13950, AT3G13980, AT3G13990, AT3G14075, AT3G14185, AT3G14190, AT3G14205, AT3G14220, AT3G14240,
AT3G14260, AT3G14280, AT3G14380, AT3G14820, AT3G14830, AT3G14920, AT3G14960, AT3G15070, AT3G15080, AT3G15115, AT3G15200, AT3G15220, AT3G15240, AT3G15250, AT3G15260, AT3G15300, AT3G15358, AT3G15380, AT3G15470, AT3G15480, AT3G15530, AT3G15536, AT3G15570, AT3G15605, AT3G15670,
AT3G15810, AT3G15900, AT3G15960, AT3G16060, AT3G16080, AT3G16117, AT3G16120, AT3G16160, AT3G16210, AT3G16330, AT3G16432, AT3G16530, AT3G16555, AT3G16580, AT3G16600, AT3G16680, AT3G16700, AT3G16710, AT3G16780, AT3G16840, AT3G16850, AT3G16851, AT3G16880, AT3G16895, AT3G16900,
AT3G16930, AT3G16940, AT3G17060, AT3G17080, AT3G17140, AT3G17150, AT3G17155, AT3G17160, AT3G17250, AT3G17265, AT3G17350, AT3G17400, AT3G17430, AT3G17480, AT3G17550, AT3G17560, AT3G17710, AT3G17740, AT3G17750, AT3G17800, AT3G17830, AT3G17850, AT3G17920, AT3G17998, AT3G18050,
AT3G18060, AT3G18230, AT3G18250, AT3G18350, AT3G18360, AT3G18362, AT3G18460, AT3G18470, AT3G18560, AT3G18700, AT3G18773, AT3G18779, AT3G18950, AT3G18952, AT3G19030, AT3G19035, AT3G19070, AT3G19200, AT3G19300, AT3G19310, AT3G19320, AT3G19370, AT3G19430, AT3G19440, AT3G19560,
AT3G19595, AT3G19690, AT3G19850, AT3G19895, AT3G20030, AT3G20150, AT3G20180, AT3G20300, AT3G20350, AT3G20362, AT3G20380, AT3G20460, AT3G20490, AT3G20510, AT3G20557, AT3G20590, AT3G20610, AT3G20620, AT3G20640, AT3G20800, AT3G20850, AT3G20900, AT3G20920, AT3G20930, AT3G21100,
AT3G21140, AT3G21215, AT3G21300, AT3G21310, AT3G21330, AT3G21340, AT3G21360, AT3G21450, AT3G21460, AT3G21490, AT3G21620, AT3G21690, AT3G21770, AT3G21940, AT3G22072, AT3G22100, AT3G22104, AT3G22150, AT3G22160, AT3G22180, AT3G22220, AT3G22230, AT3G22240, AT3G22260, AT3G22270,
AT3G22345, AT3G22350, AT3G22410, AT3G22421, AT3G22570, AT3G22580, AT3G22700, AT3G22710, AT3G22730, AT3G22800, AT3G22810, AT3G22845, AT3G22850, AT3G22910, AT3G22968, AT3G22970, AT3G23020, AT3G23040, AT3G23175, AT3G23180, AT3G23200, AT3G23255, AT3G23270, AT3G23310, AT3G23320,
AT3G23350, AT3G23450, AT3G23530, AT3G23633, AT3G23690, AT3G23750, AT3G23760, AT3G23770, AT3G23840, AT3G23850, AT3G23870, AT3G23910, AT3G23930, AT3G23950, AT3G24020, AT3G24040, AT3G24060, AT3G24068, AT3G24070, AT3G24120, AT3G24180, AT3G24210, AT3G24216, AT3G24250, AT3G24255,
AT3G24260, AT3G24420, AT3G24450, AT3G24460, AT3G24465, AT3G24490, AT3G24513, AT3G24517, AT3G24530, AT3G24542, AT3G24612, AT3G24614, AT3G24615, AT3G24640, AT3G24670, AT3G24690, AT3G24790, AT3G24840, AT3G24850, AT3G25080, AT3G25150, AT3G25210, AT3G25260, AT3G25270, AT3G25280,
AT3G25290, AT3G25400, AT3G25410, AT3G25577, AT3G25590, AT3G25610, AT3G25640, AT3G25660, AT3G25680, AT3G25700, AT3G25716, AT3G25727, AT3G25750, AT3G25790, AT3G25805, AT3G25910, AT3G25930, AT3G25940, AT3G25950, AT3G25970, AT3G26000, AT3G26050, AT3G26130, AT3G26240, AT3G26340,
AT3G26380, AT3G26440, AT3G26460, AT3G26470, AT3G26510, AT3G26511, AT3G26610, AT3G26700, AT3G26720, AT3G26747, AT3G26800, AT3G26860, AT3G26910, AT3G26920, AT3G26935, AT3G26950, AT3G27025, AT3G27050, AT3G27090, AT3G27100, AT3G27110, AT3G27140, AT3G27180, AT3G27200, AT3G27240,
AT3G27250, AT3G27270, AT3G27290, AT3G27350, AT3G27390, AT3G27400, AT3G27410, AT3G27415, AT3G27416, AT3G27420, AT3G27470, AT3G27480, AT3G27490, AT3G27510, AT3G27520, AT3G27540, AT3G27570, AT3G27590, AT3G27610, AT3G27630, AT3G27640, AT3G27770, AT3G27800, AT3G27825, AT3G27831,
AT3G27870, AT3G27884, AT3G27900, AT3G27990, AT3G28040, AT3G28200, AT3G28260, AT3G28270, AT3G28321, AT3G28330, AT3G28440, AT3G28520, AT3G28570, AT3G28610, AT3G28640, AT3G28650, AT3G28660, AT3G28670, AT3G28680, AT3G28690, AT3G28720, AT3G28770, AT3G28780, AT3G28790, AT3G28830,
AT3G28850, AT3G28900, AT3G28940, AT3G28950, AT3G28958, AT3G29000, AT3G29010, AT3G29033, AT3G29050, AT3G29075, AT3G29110, AT3G29140, AT3G29152, AT3G29180, AT3G29230, AT3G29300, AT3G29305, AT3G29310, AT3G29340, AT3G29570, AT3G29630, AT3G29636, AT3G29680, AT3G29690, AT3G29720,
AT3G29740, AT3G29760, AT3G29791, AT3G29797, AT3G29800, AT3G29970, AT3G30200, AT3G30230, AT3G30235, AT3G30247, AT3G30320, AT3G30345, AT3G30370, AT3G30380, AT3G30390, AT3G30430, AT3G30460, AT3G30580, AT3G30730, AT3G30768, AT3G30769, AT3G30770, AT3G30778, AT3G30840, AT3G30841,
AT3G30845, AT3G31068, AT3G31430, AT3G31910, AT3G32036, AT3G32040, AT3G32050, AT3G32052, AT3G32180, AT3G32904, AT3G32980, AT3G36659, AT3G42130, AT3G42140, AT3G42180, AT3G42550, AT3G42628, AT3G42630, AT3G42660, AT3G42725, AT3G42770, AT3G42800, AT3G42860, AT3G42870, AT3G42970,
AT3G43120, AT3G43180, AT3G43220, AT3G43240, AT3G43260, AT3G43402, AT3G43410, AT3G43431, AT3G43550, AT3G43580, AT3G43590, AT3G43610, AT3G43660, AT3G43670, AT3G43890, AT3G43900, AT3G43970, AT3G43980, AT3G44020, AT3G44060, AT3G44080, AT3G44090, AT3G44120, AT3G44140, AT3G44150,
AT3G44180, AT3G44190, AT3G44230, AT3G44326, AT3G44370, AT3G44380, AT3G44430, AT3G44570, AT3G44590, AT3G44690, AT3G44700, AT3G44710, AT3G44713, AT3G44780, AT3G44810, AT3G44820, AT3G44840, AT3G44870, AT3G44935, AT3G44940, AT3G45080, AT3G45090, AT3G45110, AT3G45242, AT3G45243,
AT3G45245, AT3G45252, AT3G45275, AT3G45443, AT3G45460, AT3G45480, AT3G45500, AT3G45525, AT3G45555, AT3G45630, AT3G45638, AT3G45673, AT3G45690, AT3G45710, AT3G45800, AT3G45840, AT3G45850, AT3G45910, AT3G45920, AT3G45935, AT3G45940, AT3G45950, AT3G45955, AT3G45990, AT3G46020,
AT3G46080, AT3G46110, AT3G46270, AT3G46280, AT3G46310, AT3G46370, AT3G46390, AT3G46400, AT3G46420, AT3G46470, AT3G46490, AT3G46570, AT3G46600, AT3G46610, AT3G46770, AT3G46800, AT3G46810, AT3G46840, AT3G46850, AT3G46860, AT3G46890, AT3G46990, AT3G47000, AT3G47010, AT3G47020,
AT3G47030, AT3G47110, AT3G47170, AT3G47190, AT3G47295, AT3G47342, AT3G47347, AT3G47348, AT3G47380, AT3G47480, AT3G47490, AT3G47510, AT3G47580, AT3G47680, AT3G47910, AT3G47920, AT3G47965, AT3G47980, AT3G48020, AT3G48070, AT3G48180, AT3G48205, AT3G48208, AT3G48210, AT3G48237,
AT3G48240, AT3G48410, AT3G48420, AT3G48450, AT3G48460, AT3G48490, AT3G48510, AT3G48630, AT3G48760, AT3G48860, AT3G48950, AT3G49000, AT3G49040, AT3G49050, AT3G49130, AT3G49200, AT3G49210, AT3G49220, AT3G49300, AT3G49305, AT3G49350, AT3G49440, AT3G49450, AT3G49490, AT3G49520,
AT3G49550, AT3G49610, AT3G49710, AT3G49744, AT3G49810, AT3G49960, AT3G50020, AT3G50030, AT3G50040, AT3G50050, AT3G50150, AT3G50210, AT3G50230, AT3G50290, AT3G50320, AT3G50337, AT3G50340, AT3G50520, AT3G50550, AT3G50560, AT3G50580, AT3G50590, AT3G50620, AT3G50665, AT3G50780,
AT3G50810, AT3G50900, AT3G50940, AT3G51057, AT3G51090, AT3G51100, AT3G51110, AT3G51130, AT3G51150, AT3G51171, AT3G51200, AT3G51210, AT3G51230, AT3G51290, AT3G51390, AT3G51400, AT3G51410, AT3G51440, AT3G51620, AT3G51690, AT3G51700, AT3G51750, AT3G51870, AT3G51930, AT3G51940,
AT3G51950, AT3G52260, AT3G52550, AT3G52561, AT3G52605, AT3G52700, AT3G52740, AT3G52800, AT3G52860, AT3G52920, AT3G52990, AT3G53070, AT3G53170, AT3G53235, AT3G53342, AT3G53360, AT3G53400, AT3G53402, AT3G53668, AT3G53670, AT3G53810, AT3G53820, AT3G53830, AT3G53930, AT3G53940,
AT3G53950, AT3G54000, AT3G54070, AT3G54080, AT3G54100, AT3G54240, AT3G54310, AT3G54410, AT3G54570, AT3G54625, AT3G54760, AT3G54780, AT3G54802, AT3G54925, AT3G54930, AT3G55020, AT3G55170, AT3G55180, AT3G55190, AT3G55230, AT3G55390, AT3G55420, AT3G55430, AT3G55550, AT3G55566,
AT3G55573, AT3G55580, AT3G55590, AT3G55665, AT3G55672, AT3G55720, AT3G55760, AT3G56230, AT3G56260, AT3G56270, AT3G56310, AT3G56408, AT3G56520, AT3G56540, AT3G56590, AT3G56600, AT3G56610, AT3G56740, AT3G56810, AT3G56820, AT3G56900, AT3G56930, AT3G57030, AT3G57070, AT3G57160,
AT3G57200, AT3G57210, AT3G57220, AT3G57280, AT3G57380, AT3G57420, AT3G57450, AT3G57460, AT3G57470, AT3G57540, AT3G57890, AT3G57960, AT3G58000, AT3G58130, AT3G58193, AT3G58200, AT3G58240, AT3G58250, AT3G58260, AT3G58330, AT3G58510, AT3G58560, AT3G58570, AT3G58630, AT3G58670,
AT3G58730, AT3G58880, AT3G58890, AT3G59020, AT3G59070, AT3G59130, AT3G59170, AT3G59200, AT3G59240, AT3G59290, AT3G59370, AT3G59430, AT3G59470, AT3G59480, AT3G59580, AT3G59650, AT3G59660, AT3G59670, AT3G59680, AT3G59710, AT3G59730, AT3G59765, AT3G59800, AT3G59830, AT3G59870,
AT3G59890, AT3G59910, AT3G60090, AT3G60110, AT3G60200, AT3G60238, AT3G60260, AT3G60320, AT3G60420, AT3G60540, AT3G60560, AT3G60580, AT3G60647, AT3G60660, AT3G60670, AT3G60680, AT3G60690, AT3G60700, AT3G60730, AT3G60750, AT3G60770, AT3G60780, AT3G60800, AT3G60810, AT3G60897,
AT3G60961, AT3G61035, AT3G61118, AT3G61170, AT3G61200, AT3G61240, AT3G61270, AT3G61300, AT3G61410, AT3G61420, AT3G61480, AT3G61500, AT3G61560, AT3G61610, AT3G61660, AT3G61678, AT3G61690, AT3G61723, AT3G61763, AT3G61770, AT3G61820, AT3G61826, AT3G61827, AT3G61930, AT3G61960,
AT3G62050, AT3G62070, AT3G62080, AT3G62097, AT3G62110, AT3G62120, AT3G62200, AT3G62220, AT3G62260, AT3G62336, AT3G62350, AT3G62400, AT3G62499, AT3G62570, AT3G62630, AT3G62650, AT3G62730, AT3G62735, AT3G62790, AT3G62940, AT3G62950, AT3G63090, AT3G63210, AT3G63240, AT3G63390,
AT3G63400, AT4G00005, AT4G00070, AT4G00124, AT4G00290, AT4G00300, AT4G00305, AT4G00315, AT4G00350, AT4G00390, AT4G00610, AT4G00651, AT4G00750, AT4G00755, AT4G00872, AT4G00880, AT4G00905, AT4G00920, AT4G00940, AT4G00980, AT4G00985, AT4G01020, AT4G01130, AT4G01170, AT4G01180,
AT4G01245, AT4G01280, AT4G01330, AT4G01355, AT4G01400, AT4G01410, AT4G01455, AT4G01575, AT4G01595, AT4G01600, AT4G01650, AT4G01670, AT4G01671, AT4G01703, AT4G01780, AT4G01890, AT4G01895, AT4G01910, AT4G01915, AT4G01920, AT4G01925, AT4G01960, AT4G02005, AT4G02100, AT4G02120,
AT4G02170, AT4G02180, AT4G02190, AT4G02300, AT4G02310, AT4G02340, AT4G02370, AT4G02410, AT4G02480, AT4G02485, AT4G02540, AT4G02550, AT4G02660, AT4G02690, AT4G02715, AT4G02733, AT4G02750, AT4G02830, AT4G02840, AT4G02920, AT4G02940, AT4G03030, AT4G03090, AT4G03115, AT4G03120,
AT4G03130, AT4G03140, AT4G03200, AT4G03220, AT4G03723, AT4G03728, AT4G03740, AT4G03811, AT4G03940, AT4G03950, AT4G04077, AT4G04320, AT4G04460, AT4G04580, AT4G04730, AT4G04745, AT4G04760, AT4G04790, AT4G04880, AT4G04953, AT4G04957, AT4G04960, AT4G04985, AT4G05018, AT4G05080,
AT4G05140, AT4G05150, AT4G05160, AT4G05170, AT4G05250, AT4G05265, AT4G05540, AT4G05553, AT4G05590, AT4G05630, AT4G06639, AT4G06676, AT4G06701, AT4G07380, AT4G07515, AT4G07524, AT4G07675, AT4G07786, AT4G07965, AT4G08025, AT4G08028, AT4G08151, AT4G08230, AT4G08240, AT4G08263,
AT4G08267, AT4G08345, AT4G08395, AT4G08455, AT4G08485, AT4G08550, AT4G08555, AT4G08570, AT4G08580, AT4G08691, AT4G08790, AT4G08850, AT4G08867, AT4G08868, AT4G08874, AT4G08875, AT4G08910, AT4G08949, AT4G09060, AT4G09070, AT4G09100, AT4G09170, AT4G09462, AT4G09560, AT4G09620,
AT4G09630, AT4G09690, AT4G09810, AT4G09830, AT4G09930, AT4G10030, AT4G10110, AT4G10150, AT4G10170, AT4G10190, AT4G10200, AT4G10210, AT4G10220, AT4G10230, AT4G10280, AT4G10290, AT4G10320, AT4G10390, AT4G10450, AT4G10470, AT4G10480, AT4G10490, AT4G10500, AT4G10520, AT4G10530,
AT4G10603, AT4G10720, AT4G10730, AT4G10780, AT4G10790, AT4G10800, AT4G10810, AT4G10820, AT4G10845, AT4G10860, AT4G10870, AT4G10890, AT4G10895, AT4G10910, AT4G10955, AT4G10970, AT4G11000, AT4G11020, AT4G11030, AT4G11100, AT4G11175, AT4G11190, AT4G11230, AT4G11290, AT4G11300,
AT4G11400, AT4G11430, AT4G11450, AT4G11560, AT4G11570, AT4G11770, AT4G11860, AT4G11870, AT4G11900, AT4G11910, AT4G11940, AT4G11970, AT4G12000, AT4G12005, AT4G12060, AT4G12140, AT4G12190, AT4G12210, AT4G12280, AT4G12410, AT4G12450, AT4G12490, AT4G12530, AT4G12540, AT4G12545,
AT4G12617, AT4G12650, AT4G12670, AT4G12950, AT4G13010, AT4G13030, AT4G13040, AT4G13060, AT4G13100, AT4G13130, AT4G13190, AT4G13230, AT4G13320, AT4G13330, AT4G13360, AT4G13370, AT4G13450, AT4G13550, AT4G13575, AT4G13580, AT4G13600, AT4G13690, AT4G13710, AT4G13720, AT4G13730,
AT4G13760, AT4G13780, AT4G13840, AT4G13990, AT4G14000, AT4G14020, AT4G14050, AT4G14103, AT4G14226, AT4G14280, AT4G14290, AT4G14300, AT4G14305, AT4G14350, AT4G14368, AT4G14380, AT4G14403, AT4G14548, AT4G14730, AT4G14746, AT4G14819, AT4G14920, AT4G14930, AT4G14980, AT4G14990,
AT4G15040, AT4G15053, AT4G15056, AT4G15060, AT4G15061, AT4G15070, AT4G15150, AT4G15160, AT4G15165, AT4G15242, AT4G15270, AT4G15450, AT4G15460, AT4G15470, AT4G15610, AT4G15620, AT4G15710, AT4G15730, AT4G15750, AT4G15765, AT4G15770, AT4G15790, AT4G15955, AT4G15970, AT4G15980,
AT4G16024, AT4G16070, AT4G16146, AT4G16150, AT4G16155, AT4G16165, AT4G16195, AT4G16200, AT4G16220, AT4G16444, AT4G16460, AT4G16470, AT4G16500, AT4G16510, AT4G16550, AT4G16560, AT4G16610, AT4G16650, AT4G16695, AT4G16745, AT4G16765, AT4G16770, AT4G16807, AT4G16830, AT4G16850,
AT4G16930, AT4G17000, AT4G17020, AT4G17080, AT4G17100, AT4G17140, AT4G17210, AT4G17260, AT4G17280, AT4G17430, AT4G17440, AT4G17453, AT4G17483, AT4G17585, AT4G17610, AT4G17612, AT4G17670, AT4G17690, AT4G17720, AT4G17765, AT4G17790, AT4G17830, AT4G17850, AT4G17860, AT4G18060,
AT4G18070, AT4G18150, AT4G18260, AT4G18300, AT4G18335, AT4G18340, AT4G18372, AT4G18395, AT4G18425, AT4G18440, AT4G18540, AT4G18570, AT4G18580, AT4G18590, AT4G18596, AT4G18630, AT4G18650, AT4G18670, AT4G18690, AT4G18840, AT4G18850, AT4G18860, AT4G18905, AT4G18930, AT4G18940,
AT4G18950, AT4G18975, AT4G19010, AT4G19160, AT4G19180, AT4G19220, AT4G19250, AT4G19410, AT4G19450, AT4G19500, AT4G19530, AT4G19645, AT4G19670, AT4G19750, AT4G19910, AT4G19920, AT4G19925, AT4G19940, AT4G19970, AT4G19980, AT4G20000, AT4G20080, AT4G20200, AT4G20320, AT4G20450,
AT4G20790, AT4G20820, AT4G20830, AT4G20880, AT4G20920, AT4G21060, AT4G21215, AT4G21216, AT4G21250, AT4G21366, AT4G21445, AT4G21500, AT4G21630, AT4G21700, AT4G21895, AT4G21902, AT4G21910, AT4G21926, AT4G22000, AT4G22050, AT4G22110, AT4G22120, AT4G22160, AT4G22170, AT4G22214,
AT4G22230, AT4G22235, AT4G22250, AT4G22290, AT4G22420, AT4G22430, AT4G22440, AT4G22470, AT4G22485, AT4G22610, AT4G22630, AT4G22640, AT4G22650, AT4G22720, AT4G22730, AT4G22750, AT4G22785, AT4G22820, AT4G22830, AT4G22870, AT4G22940, AT4G23000, AT4G23030, AT4G23080, AT4G23110,
AT4G23120, AT4G23205, AT4G23350, AT4G23370, AT4G23390, AT4G23432, AT4G23490, AT4G23500, AT4G23520, AT4G23590, AT4G23670, AT4G23680, AT4G23720, AT4G23730, AT4G23740, AT4G23760, AT4G23780, AT4G23840, AT4G23860, AT4G23870, AT4G23895, AT4G23970, AT4G24026, AT4G24050, AT4G24060,
AT4G24090, AT4G24200, AT4G24275, AT4G24290, AT4G24330, AT4G24340, AT4G24480, AT4G24590, AT4G24630, AT4G24760, AT4G24805, AT4G25030, AT4G25040, AT4G25070, AT4G25160, AT4G25170, AT4G25180, AT4G25320, AT4G25390, AT4G25410, AT4G25433, AT4G25585, AT4G25600, AT4G25790, AT4G25845,
AT4G25920, AT4G25930, AT4G25940, AT4G26055, AT4G26060, AT4G26120, AT4G26180, AT4G26190, AT4G26255, AT4G26288, AT4G26310, AT4G26340, AT4G26370, AT4G26375, AT4G26380, AT4G26385, AT4G26390, AT4G26470, AT4G26483, AT4G26485, AT4G26540, AT4G26600, AT4G26650, AT4G26660, AT4G26790,
AT4G26810, AT4G26940, AT4G27270, AT4G27480, AT4G27595, AT4G27620, AT4G27654, AT4G27740, AT4G27840, AT4G27870, AT4G27885, AT4G27890, AT4G27930, AT4G28000, AT4G28010, AT4G28240, AT4G28290, AT4G28330, AT4G28360, AT4G28397, AT4G28650, AT4G28670, AT4G28770, AT4G28775, AT4G28780,
AT4G28920, AT4G28930, AT4G28940, AT4G29020, AT4G29033, AT4G29035, AT4G29103, AT4G29250, AT4G29310, AT4G29440, AT4G29570, AT4G29580, AT4G29590, AT4G29600, AT4G29620, AT4G29630, AT4G29640, AT4G29650, AT4G29654, AT4G29680, AT4G29700, AT4G29750, AT4G29780, AT4G29790, AT4G29890,
AT4G29950, AT4G30020, AT4G30060, AT4G30090, AT4G30150, AT4G30170, AT4G30230, AT4G30240, AT4G30330, AT4G30350, AT4G30400, AT4G30450, AT4G30470, AT4G30490, AT4G30540, AT4G30662, AT4G30680, AT4G30690, AT4G30910, AT4G30990, AT4G31020, AT4G31140, AT4G31230, AT4G31320, AT4G31340,
AT4G31408, AT4G31410, AT4G31420, AT4G31430, AT4G31470, AT4G31480, AT4G31510, AT4G31630, AT4G31650, AT4G31740, AT4G31805, AT4G31810, AT4G31875, AT4G31895, AT4G31930, AT4G32020, AT4G32100, AT4G32130, AT4G32230, AT4G32240, AT4G32285, AT4G32290, AT4G32295, AT4G32330, AT4G32370,
AT4G32375, AT4G32378, AT4G32380, AT4G32390, AT4G32440, AT4G32460, AT4G32470, AT4G32480, AT4G32610, AT4G32620, AT4G32640, AT4G32750, AT4G32760, AT4G32800, AT4G32820, AT4G32920, AT4G32950, AT4G32970, AT4G33040, AT4G33070, AT4G33110, AT4G33120, AT4G33150, AT4G33170, AT4G33310,
AT4G33400, AT4G33550, AT4G33560, AT4G33620, AT4G33640, AT4G33660, AT4G33666, AT4G33700, AT4G33710, AT4G33720, AT4G33740, AT4G33800, AT4G33830, AT4G33905, AT4G33910, AT4G33985, AT4G34380, AT4G34500, AT4G34560, AT4G34588, AT4G34600, AT4G34630, AT4G34780, AT4G34800, AT4G34920,
AT4G34930, AT4G34950, AT4G34975, AT4G35030, AT4G35165, AT4G35380, AT4G35410, AT4G35510, AT4G35710, AT4G35837, AT4G35840, AT4G35850, AT4G35870, AT4G35985, AT4G35987, AT4G36000, AT4G36032, AT4G36105, AT4G36370, AT4G36430, AT4G36510, AT4G36550, AT4G36560, AT4G36580, AT4G36590,
AT4G36640, AT4G36750, AT4G36770, AT4G36790, AT4G36820, AT4G36850, AT4G36860, AT4G36945, AT4G36960, AT4G36970, AT4G36980, AT4G37020, AT4G37030, AT4G37080, AT4G37210, AT4G37220, AT4G37225, AT4G37235, AT4G37409, AT4G37420, AT4G37440, AT4G37510, AT4G37520, AT4G37660, AT4G37690,
AT4G37710, AT4G37810, AT4G37820, AT4G37880, AT4G37950, AT4G38050, AT4G38052, AT4G38200, AT4G38310, AT4G38380, AT4G38640, AT4G38650, AT4G38810, AT4G38860, AT4G38870, AT4G39020, AT4G39040, AT4G39050, AT4G39140, AT4G39190, AT4G39195, AT4G39345, AT4G39360, AT4G39361, AT4G39404,
AT4G39420, AT4G39470, AT4G39530, AT4G39610, AT4G39615, AT4G39670, AT4G39700, AT4G39720, AT4G39745, AT4G39753, AT4G39760, AT4G39820, AT4G39830, AT4G39840, AT4G39900, AT4G39955, AT4G40011, AT4G40050, AT4G40080, AT4G40085, AT59, AT5G01070, AT5G01075, AT5G01090, AT5G01110,
AT5G01120, AT5G01200, AT5G01215, AT5G01230, AT5G01250, AT5G01260, AT5G01280, AT5G01290, AT5G01300, AT5G01320, AT5G01365, AT5G01380, AT5G01430, AT5G01440, AT5G01710, AT5G01712, AT5G01790, AT5G01800, AT5G01860, AT5G01870, AT5G01881, AT5G02025, AT5G02070, AT5G02170, AT5G02230,
AT5G02360, AT5G02370, AT5G02430, AT5G02480, AT5G02540, AT5G02550, AT5G02570, AT5G02580, AT5G02590, AT5G02640, AT5G02890, AT5G02930, AT5G03050, AT5G03060, AT5G03110, AT5G03220, AT5G03230, AT5G03330, AT5G03445, AT5G03500, AT5G03510, AT5G03580, AT5G03590, AT5G03600, AT5G03610,
AT5G03620, AT5G03700, AT5G03837, AT5G03920, AT5G03930, AT5G03980, AT5G03995, AT5G04020, AT5G04090, AT5G04160, AT5G04170, AT5G04320, AT5G04347, AT5G04386, AT5G04440, AT5G04460, AT5G04480, AT5G04500, AT5G04830, AT5G04840, AT5G04860, AT5G04960, AT5G04970, AT5G05030, AT5G05050,
AT5G05060, AT5G05070, AT5G05090, AT5G05113, AT5G05120, AT5G05240, AT5G05250, AT5G05280, AT5G05282, AT5G05330, AT5G05350, AT5G05360, AT5G05400, AT5G05450, AT5G05640, AT5G05820, AT5G05830, AT5G05840, AT5G05910, AT5G06020, AT5G06040, AT5G06050, AT5G06180, AT5G06270, AT5G06280,
AT5G06330, AT5G06350, AT5G06480, AT5G06490, AT5G06670, AT5G06685, AT5G06700, AT5G06730, AT5G06770, AT5G06790, AT5G06800, AT5G06970, AT5G06980, AT5G07030, AT5G07152, AT5G07170, AT5G07225, AT5G07230, AT5G07315, AT5G07322, AT5G07330, AT5G07360, AT5G07400, AT5G07571, AT5G07675,
AT5G07710, AT5G07820, AT5G07860, AT5G07950, AT5G07960, AT5G08010, AT5G08139, AT5G08200, AT5G08240, AT5G08270, AT5G08310, AT5G08315, AT5G08320, AT5G08360, AT5G08440, AT5G08505, AT5G08510, AT5G08570, AT5G09210, AT5G09490, AT5G09620, AT5G09755, AT5G09760, AT5G09800, AT5G09890,
AT5G09940, AT5G09975, AT5G10010, AT5G10020, AT5G10050, AT5G10130, AT5G10150, AT5G10190, AT5G10200, AT5G10210, AT5G10290, AT5G10370, AT5G10400, AT5G10410, AT5G10420, AT5G10560, AT5G10580, AT5G10620, AT5G10650, AT5G10660, AT5G10770, AT5G10800, AT5G10946, AT5G10950, AT5G10960,
AT5G10980, AT5G10990, AT5G11000, AT5G11080, AT5G11090, AT5G11130, AT5G11220, AT5G11240, AT5G11310, AT5G11412, AT5G11420, AT5G11460, AT5G11470, AT5G11560, AT5G11600, AT5G11610, AT5G11650, AT5G11660, AT5G11700, AT5G11770, AT5G11780, AT5G11910, AT5G11930, AT5G11940, AT5G11960,
AT5G12043, AT5G12050, AT5G12060, AT5G12070, AT5G12100, AT5G12120, AT5G12220, AT5G12236, AT5G12260, AT5G12323, AT5G12350, AT5G12400, AT5G12420, AT5G12440, AT5G12880, AT5G12890, AT5G12900, AT5G12950, AT5G13070, AT5G13140, AT5G13310, AT5G13340, AT5G13350, AT5G13500, AT5G13560,
AT5G13590, AT5G13600, AT5G13660, AT5G13720, AT5G13825, AT5G13830, AT5G13890, AT5G13917, AT5G14020, AT5G14030, AT5G14120, AT5G14130, AT5G14290, AT5G14360, AT5G14370, AT5G14480, AT5G14690, AT5G14700, AT5G14730, AT5G14770, AT5G14790, AT5G14980, AT5G15010, AT5G15060, AT5G15070,
AT5G15080, AT5G15120, AT5G15180, AT5G15190, AT5G15260, AT5G15265, AT5G15270, AT5G15500, AT5G15510, AT5G15570, AT5G15670, AT5G15680, AT5G15740, AT5G15790, AT5G15910, AT5G16040, AT5G16070, AT5G16120, AT5G16160, AT5G16170, AT5G16220, AT5G16230, AT5G16300, AT5G16340, AT5G16360,
AT5G16453, AT5G16520, AT5G16590, AT5G16680, AT5G16700, AT5G16740, AT5G16920, AT5G17010, AT5G17080, AT5G17110, AT5G17130, AT5G17180, AT5G17190, AT5G17233, AT5G17270, AT5G17350, AT5G17360, AT5G17440, AT5G17470, AT5G17580, AT5G17700, AT5G17720, AT5G17730, AT5G17820, AT5G17830,
AT5G17847, AT5G17850, AT5G18065, AT5G18090, AT5G18130, AT5G18160, AT5G18230, AT5G18245, AT5G18260, AT5G18400, AT5G18403, AT5G18404, AT5G18407, AT5G18420, AT5G18490, AT5G18500, AT5G18510, AT5G18550, AT5G18600, AT5G18610, AT5G18650, AT5G18840, AT5G18980, AT5G19030, AT5G19050,
AT5G19070, AT5G19090, AT5G19100, AT5G19175, AT5G19210, AT5G19240, AT5G19270, AT5G19340, AT5G19350, AT5G19485, AT5G19540, AT5G19580, AT5G19590, AT5G19630, AT5G19710, AT5G19729, AT5G19730, AT5G19740, AT5G19890, AT5G19900, AT5G19950, AT5G19960, AT5G20000, AT5G20030, AT5G20050,
AT5G20110, AT5G20120, AT5G20225, AT5G20260, AT5G20550, AT5G20560, AT5G20700, AT5G20736, AT5G20810, AT5G20820, AT5G20840, AT5G20856, AT5G20858, AT5G20885, AT5G20970, AT5G21030, AT5G21950, AT5G22020, AT5G22040, AT5G22050, AT5G22080, AT5G22090, AT5G22140, AT5G22150, AT5G22390,
AT5G22400, AT5G22430, AT5G22440, AT5G22450, AT5G22550, AT5G22555, AT5G22560, AT5G22700, AT5G22780, AT5G22791, AT5G22890, AT5G22920, AT5G23110, AT5G23160, AT5G23212, AT5G23240, AT5G23390, AT5G23400, AT5G23460, AT5G23535, AT5G23550, AT5G23640, AT5G23650, AT5G23680, AT5G23690,
AT5G23700, AT5G23900, AT5G23903, AT5G23910, AT5G23920, AT5G23930, AT5G24000, AT5G24010, AT5G24050, AT5G24070, AT5G24130, AT5G24170, AT5G24206, AT5G24210, AT5G24230, AT5G24316, AT5G24320, AT5G24370, AT5G24430, AT5G24460, AT5G24500, AT5G24580, AT5G24600, AT5G24610, AT5G24650,
AT5G24790, AT5G24810, AT5G24820, AT5G24830, AT5G24870, AT5G24880, AT5G24890, AT5G25000, AT5G25010, AT5G25020, AT5G25030, AT5G25040, AT5G25050, AT5G25100, AT5G25170, AT5G25270, AT5G25280, AT5G25310, AT5G25360, AT5G25400, AT5G25430, AT5G25550, AT5G25590, AT5G25940, AT5G25950,
AT5G25960, AT5G25970, AT5G25990, AT5G26060, AT5G26070, AT5G26080, AT5G26090, AT5G26110, AT5G26150, AT5G26220, AT5G26250, AT5G26290, AT5G26300, AT5G26320, AT5G26360, AT5G26617, AT5G26622, AT5G26670, AT5G26692, AT5G26700, AT5G26717, AT5G26720, AT5G26740, AT5G26770, AT5G26810,
AT5G26840, AT5G26890, AT5G26960, AT5G26970, AT5G27140, AT5G27220, AT5G27238, AT5G27280, AT5G27330, AT5G27340, AT5G27430, AT5G27490, AT5G27495, AT5G27510, AT5G27530, AT5G27606, AT5G27710, AT5G27715, AT5G27850, AT5G27860, AT5G27870, AT5G27930, AT5G27970, AT5G27980, AT5G28040,
AT5G28050, AT5G28060, AT5G28150, AT5G28190, AT5G28220, AT5G28262, AT5G28288, AT5G28300, AT5G28442, AT5G28465, AT5G28470, AT5G28491, AT5G28500, AT5G28560, AT5G28610, AT5G28630, AT5G28660, AT5G28720, AT5G28824, AT5G28919, AT5G28960, AT5G30495, AT5G32440, AT5G32470, AT5G33280,
AT5G33370, AT5G33390, AT5G33393, AT5G34780, AT5G34828, AT5G34869, AT5G35100, AT5G35160, AT5G35180, AT5G35200, AT5G35460, AT5G35510, AT5G35526, AT5G35530, AT5G35540, AT5G35560, AT5G35580, AT5G35605, AT5G35610, AT5G35680, AT5G35690, AT5G35695, AT5G35698, AT5G35732, AT5G35735,
AT5G35830, AT5G35910, AT5G35930, AT5G35945, AT5G35950, AT5G35960, AT5G35970, AT5G35995, AT5G36000, AT5G36080, AT5G36130, AT5G36200, AT5G36240, AT5G36260, AT5G36980, AT5G37000, AT5G37030, AT5G37040, AT5G37070, AT5G37130, AT5G37150, AT5G37160, AT5G37250, AT5G37280, AT5G37290,
AT5G37360, AT5G37380, AT5G37440, AT5G37470, AT5G37473, AT5G37475, AT5G37480, AT5G37520, AT5G37560, AT5G37590, AT5G37610, AT5G37620, AT5G37650, AT5G37710, AT5G37740, AT5G37750, AT5G37790, AT5G37870, AT5G37890, AT5G37900, AT5G37920, AT5G37950, AT5G37980, AT5G38010, AT5G38020,
AT5G38080, AT5G38090, AT5G38100, AT5G38200, AT5G38210, AT5G38270, AT5G38300, AT5G38310, AT5G38350, AT5G38370, AT5G38378, AT5G38380, AT5G38440, AT5G38490, AT5G38500, AT5G38610, AT5G38620, AT5G38690, AT5G38710, AT5G38760, AT5G38790, AT5G38810, AT5G38830, AT5G38840, AT5G38910,
AT5G38940, AT5G38960, AT5G39000, AT5G39010, AT5G39080, AT5G39090, AT5G39200, AT5G39220, AT5G39230, AT5G39365, AT5G39370, AT5G39430, AT5G39470, AT5G39471, AT5G39520, AT5G39580, AT5G39581, AT5G39645, AT5G39730, AT5G39850, AT5G39865, AT5G39960, AT5G40030, AT5G40040, AT5G40050,
AT5G40060, AT5G40140, AT5G40150, AT5G40155, AT5G40190, AT5G40270, AT5G40300, AT5G40340, AT5G40348, AT5G40410, AT5G40450, AT5G40460, AT5G40470, AT5G40590, AT5G40595, AT5G40600, AT5G40620, AT5G40645, AT5G40680, AT5G40700, AT5G40710, AT5G40720, AT5G40790, AT5G40800, AT5G40900,
AT5G41020, AT5G41030, AT5G41140, AT5G41170, AT5G41180, AT5G41280, AT5G41290, AT5G41300, AT5G41350, AT5G41400, AT5G41401, AT5G41450, AT5G41460, AT5G41490, AT5G41510, AT5G41580, AT5G41590, AT5G41614, AT5G41620, AT5G41630, AT5G41690, AT5G41720, AT5G41750, AT5G41765, AT5G41770,
AT5G41810, AT5G41830, AT5G41870, AT5G41900, AT5G41970, AT5G42050, AT5G42140, AT5G42146, AT5G42190, AT5G42220, AT5G42223, AT5G42232, AT5G42235, AT5G42250, AT5G42290, AT5G42310, AT5G42320, AT5G42325, AT5G42330, AT5G42350, AT5G42420, AT5G42430, AT5G42460, AT5G42500, AT5G42504,
AT5G42530, AT5G42567, AT5G42591, AT5G42640, AT5G42660, AT5G42680, AT5G42690, AT5G42720, AT5G42760, AT5G42765, AT5G42770, AT5G42840, AT5G42850, AT5G42895, AT5G42930, AT5G42940, AT5G42950, AT5G43000, AT5G43020, AT5G43040, AT5G43150, AT5G43175, AT5G43190, AT5G43200, AT5G43210,
AT5G43260, AT5G43401, AT5G43403, AT5G43420, AT5G43450, AT5G43455, AT5G43460, AT5G43520, AT5G43535, AT5G43540, AT5G43560, AT5G43680, AT5G43695, AT5G43745, AT5G43820, AT5G43822, AT5G43830, AT5G43870, AT5G43920, AT5G43930, AT5G44005, AT5G44010, AT5G44020, AT5G44080, AT5G44150,
AT5G44250, AT5G44260, AT5G44286, AT5G44345, AT5G44350, AT5G44360, AT5G44375, AT5G44380, AT5G44390, AT5G44450, AT5G44540, AT5G44572, AT5G44578, AT5G44585, AT5G44590, AT5G44680, AT5G44690, AT5G44705, AT5G44710, AT5G44730, AT5G44770, AT5G44820, AT5G44830, AT5G44860, AT5G44900,
AT5G44940, AT5G44970, AT5G44973, AT5G45095, AT5G45120, AT5G45210, AT5G45290, AT5G45310, AT5G45350, AT5G45360, AT5G45428, AT5G45430, AT5G45470, AT5G45475, AT5G45530, AT5G45560, AT5G45580, AT5G45630, AT5G45640, AT5G45670, AT5G45780, AT5G45790, AT5G45840, AT5G45850, AT5G45880
